microRNA set: semaphorin-plexin signaling pathway involved in bone trabecula morphogenesis (GO:1900220)
Species: Rattus norvegicus
Database: miEAA, GO Annotations indirect mature

microRNAs (1):
- rno-miR-125b-5p
